Disease: cerebellar disease
Species: Xenopus tropicalis
Database: Alliance of Genome Resources disease annotations
Description: A brain disease that is characterized by damage to brain substance located in cerebellum; has symptom ataxia, has symptom dysarthria, and has symptom cerebellar cognitive affective syndrome.
Identifier: DOID:2786
Synonyms: cerebellar diseases; Cerebellar Disorder; cerebellar disorders; Cerebellar Dysfunction; Cerebellar Dysfunctions; Cerebellar Syndrome
Parent terms: is a brain disease
Child terms with annotated genes: L-2-hydroxyglutaric aciduria (1); Joubert syndrome (47); pontocerebellar hypoplasia (27); cerebellar hypoplasia (13); Dandy-Walker syndrome (8); primary cerebellar degeneration (196)
Evidence codes: IEA electronic annotation

Associated genes (5):
- lama1 (laminin subunit alpha 1): implicated via orthology, IEA based on LAMA1 (Hsa)
- mab21l1 (mab-21-like 1): implicated via orthology, IEA based on MAB21L1 (Hsa)
- pigk (phosphatidylinositol glycan anchor biosynthesis class K): implicated via orthology, IEA based on PIGK (Hsa)
- znf423 (zinc finger protein 423): implicated via orthology, IEA based on Zfp423 (Mmu)
- gpaa1 (glycosylphosphatidylinositol anchor attachment 1): implicated via orthology, IEA based on GPAA1 (Hsa)

Further genes annotated to more specific terms (288):
aars1, aars2, abcb7, aco2, afg3l2, agtr1, ahi1, ampd1, ampd2, ampd3, ankfy1, ano10, ap1s2, aptx, arl13a, arl13b, arl3, armc9, atad3a, atcay, atg5, atg7, atm, atn1, atp2b3,
atp8a2, atr, atxn10, atxn1l, atxn2, atxn2l, atxn3, atxn7, atxn7l1, b9d1, b9d2, bak1, bax, bean1, becn1, brf1, ca8, cacna1a, cacna1e, cacna1g, cacna2d2, cacnb4, camta1, caprin1, casp7,
cc2d2a, ccdc22, ccdc88c, cdc40, cdk14, cdk15, cdk18, cdk5, cep104, cep120, cep290, cep41, chmp1a, chp1, clp1, coa7, coasy, coq4, coq8a, coq8b, cspp1, cwf19l1, dab1, dnajc19, dnmt1,
dpysl5, eef2, eef2.2, elovl4, elovl5, emc1, exoc2, exosc1, exosc3, exosc8, exosc9, fam149b1, fat2, fgf14, frmd4a, fxn, gdap2, gemin5, gfpt1, gfpt2, gon7, grid2, grm1, hdac4, hsp70,
hspa1a, hspa1b, hspa1l, hspa2, hspa8, ifng, ift140, ift74, il6, inpp5e, ints8, itm2b, itpr1, itpr2, itpr3, kars1, katnip, kcnd3, kcnma1, KIAA0586, KIAA0753, kif1c, l2hgdh, lage3, LOC100486474,
LOC100494223, LOC100496215, LOC100497714, LOC101731958, LOC101734556, LOC101734627, LOC101735025, LOC116409534, mars2, minpp1, mks1, mme, mre11, msto1, mtpap, nav1, nav2, nav3, ncoa7, nkx6-2, nop56, nphp1, nphp3, nphp4, nphp4.2,
nptx1, nup107, nup133, ofd1, optn, osgep, oxr1, pclo, pcna, pde6d, pdyn, pi4ka, pibf1, pik3r5, pitrm1, pld3, pmpca, pnkp, pnpla6, pnpla7, pnpt1, polg, polg2, polr3b, ppil1,
ppp2r2a, ppp2r2b, ppp2r2c, ppp2r2d, prdm13, prdx3, prkcg, pum1, rab3a, rars2, rere, rfc1, rnf216, rpgrip1l, rubcn, sacs, samd9l, scyl1, sepsecs, setx, sil1, skor2, slc18a2, slc1a1, slc1a3,
slc1a4, slc1a5, slc1a6, slc1a7, slc25a46, slc9a1, snx13, snx14, snx25, sptb, sptbn1, sptbn2, sptbn4, stub1, sufu, syne1, syt14, tardbp, tbc1d23, tbp, tbpl2, tctn1, tctn2, tctn3, tdp1,
tdp2, tgm3l.4, tgm6, th, thap11, thg1l, tldc2, tmem138, tmem216, tmem218, tmem231, tmem237, tmem67, toe1, togaram1, togaram2, top1mt, tp53, tp53rk, tp63, tp73, tpp1, tprkb, trpc3, tsen15,
tsen2, tsen34, tsen54, ttbk2, ttc21b, tuba4a, tubb, tubb1, tubb2b, tubb3, tubb4a, tubb4b, tubb6, twnk, uba5, ufm1, vamp1, vldlr, vps11, vps13a, vps13c, vps13d, vps35l, vps41, vps51,
vps53, vwa3b, washc5, wdr4, wdr73, wdr81, wwox, xrcc1, yrdc, zfhx2, zfhx3, zfhx4, zic4
